ndufaf4
Homo sapiens, Harmonizome dataset GeneRIF Biological Term Annotations

NADH dehydrogenase (ubiquinone) complex I, assembly factor 4. NADH:ubiquinone oxidoreductase (complex I) catalyzes the transfer of electrons from NADH to ubiquinone (coenzyme Q) in the first step of the mitochondrial respiratory chain, resulting in the translocation of protons across the inner mitochondrial membrane. This gene encodes a complex I assembly factor. Mutations in this gene are a cause of mitochondrial complex I deficiency. [provided by RefSeq, Oct 2009] (NCBI Entrez Gene Database, 29078)

Set type: biological term
Association: gene-biological term associations from literature-supported statements describing functions of genes
Measurement: association by literature curation

Genes (2):
- NDUFAF3 (NADH:ubiquinone oxidoreductase complex assembly factor 3)
- NDUFAF4 (NADH:ubiquinone oxidoreductase complex assembly factor 4)
